Gene list: MP_ABNORMAL_EXTERNAL_FEMALE_GENITALIA_MORPHOLOGY
Species: Mus musculus
Database: MSigDB 2026.2.Mm, Mammalian Phenotype Ontology
Description: any structural anomaly of the external feminine genital organs, collectively known as the vulva and composed of the mons pubis, the labia majora and minora, the clitoris, the vestibule of the vagina and its glands, and the opening of the urethra and of the vagina
Exact source: MP:0003126

Members (18):
- Lrp6 (low density lipoprotein receptor-related protein 6)
- Igf2r (insulin-like growth factor 2 receptor)
- Efnb2 (ephrin B2)
- Tbx3 (T-box 3)
- Wnt5a (WNT family member 5A)
- Kl (klotho)
- Cnot3 (CCR4-NOT transcription complex, subunit 3)
- Trp63 (transformation related protein 63)
- Shh (sonic hedgehog signaling molecule)
- Lhcgr (luteinizing hormone/choriogonadotropin receptor)
- Gata5 (GATA binding protein 5)
- Lhb (luteinizing hormone beta)
- Cyp19a1 (cytochrome P450, family 19, subfamily a, polypeptide 1)
- Fshr (follicle stimulating hormone receptor)
- Inhba (inhibin beta-A)
- Dact1 (dishevelled-binding antagonist of beta-catenin 1)
- Rora (RAR-related orphan receptor alpha)
- Chd7 (chromodomain helicase DNA binding protein 7)
